Organism: Rattus norvegicus
Source: miEAA, GO Annotations indirect mature

microRNAs (10):
- rno-miR-132-3p
- rno-miR-221-3p
- rno-miR-24-3p
- rno-miR-1-3p
- rno-miR-222-3p
- rno-miR-145-5p
- rno-miR-16-5p
- rno-miR-15b-5p
- rno-miR-30a-5p
- rno-miR-34a-5p

microRNA set: post-embryonic development (GO:0009791)
